# Neonatal meningitis

Organism: Homo sapiens
Source: Enrichr library Rare Diseases GeneRIF ARCHS4 Predictions
Set type: genes associated with a disease
Resource: https://www.ncbi.nlm.nih.gov/gene/about-generif

Genes (200):
LILRB1 HLA-A NCF1C BCL6 RPS6KA1 NPL LCP2 ARRB2 C3AR1 TLR2 ISY1-RAB43 NCF1 PRKCD HLA-B IL17RA NAMPT CYTH1 STX11 LAPTM5 RXRA NCF2 AP5B1 SH3BP1 LITAF CFP
SQOR ICAM1 PPM1M IGF2R MAN2B1 MGAT1 CEBPB PIK3R5 HLA-E CD300LB GAA KDM6B NINJ1 FMNL1 CYBB PTPRE PPP1R18 CD68 MPEG1 DENND5A SBNO2 FPR1 AOAH CCR1 ARHGEF11
C5AR1 BACH1 EMILIN2 NLRC4 EFHD2 LILRB3 MYO9B RELB AQP9 TGFB1 LYN LCP1 MYO1F ARHGAP27 FCGRT STK40 PIK3AP1 STXBP2 OGFRL1 SIGLEC1 SLC15A3 MAPKAPK2 CD4 NFAM1 IL13RA1
AMPD3 OSCAR RIN3 TICAM1 RAB35 THEMIS2 GPR84 EHBP1L1 SIGLEC5 MYO1G ALOX5 PLAUR CCR5 FURIN CHST15 CLEC7A PTGS2 ADGRE5 GPSM3 TLR8 NOD2 TOM1 CSF2RB RASSF5 TYROBP
SPI1 HCK TLN1 IL10RA TLR4 TNFAIP2 TYMP PLEKHO2 LILRB2 IFNGR2 ADAM8 APOBR PTPRJ UNC93B1 MAP3K3 SLC6A6 HCLS1 LAMP1 LILRB4 ADGRE2 SLC11A1 RAPGEF1 RNF19B TMEM127 RHOG
PLBD1 NCF1B CHST11 PFKFB3 PSAP TREM1 OGFR ZNF710 SIGLEC9 ZC3H12A FOSL2 PICALM CTDSP1 TNFRSF1B ARHGAP30 SMAP2 MSN HK3 FGR CYTH4 EHD1 ITGAM IL6R NFKB2 STAT6
IFI30 RELT LRP10 GNAI2 TRIM25 TCIRG1 EVI2B KLF13 ITGAX TGOLN2 ADCY7 TBXAS1 ARHGEF2 GBP2 VASP SECTM1 MCL1 NBEAL2 CLEC4E PLCB2 GRN ELL LRRC25 ELF4 RNF149
PILRA LILRA6 HELZ2 NFKB1 WAS FCGR2C CTSS DOCK2 TNIP1 SLC43A2 PTAFR GRK2 LGALS9 ACSL1 TNFRSF14 BCL3 GMIP LILRA1 MX2 ARAP1 ZYX VSIR SIRPA NADK CTSZ
